# Fludioxonil CTD 00003504

Organism: Homo sapiens
Source: Enrichr library DSigDB
Set type: genes related to a drug: targets, kinase assay hits, perturbation signatures and literature links
Resource: http://tanlab.ucdenver.edu/DSigDB/DSigDBv1.0/

Genes (25):
AHR, AR, BCL2, CASP3, CCND1, CYP19A1, ESR1, ESR2, GPX1, H2AX, MIR200A, MIR21, MIR22, NR1H4, NR3C1, NRF1, PARP1, PDCD4, PGR, PPARG, PTEN, RARB, RXRA, RXRB, VMP1
